# Fibroblast, Corneal endothelium

Organism: Homo sapiens
Source: CellMarker 2.0
Tissue: Corneal endothelium
Condition: normal

Marker genes (2):
- alpha-smooth muscle actin: experiment (PMID 24932088)
- TGF-beta: experiment (PMID 24932088)

Cell Ontology: CL:0000057
Papers: Evaluation of stem cell components in retrocorneal membranes. Journal of Korean medical science 2014 (PMID 24932088)
